Organism: Homo sapiens
Source: Harmonizome dataset GO Cellular Component Annotations 2025
Set type: cellular component
Association: gene-cellular component associations from curated gene annotations
Measurement: association by literature curation

Genes (12):
- CHMP4B (charged multivesicular body protein 4B)
- CHMP6 (charged multivesicular body protein 6)
- CHMP2A (charged multivesicular body protein 2A)
- CHMP1B (charged multivesicular body protein 1B)
- CHMP4C (charged multivesicular body protein 4C)
- CHMP1A (charged multivesicular body protein 1A)
- CHMP2B (charged multivesicular body protein 2B)
- RNF103-CHMP3 (RNF103-CHMP3 readthrough)
- CHMP7 (charged multivesicular body protein 7)
- LRRK2 (leucine rich repeat kinase 2)
- SQSTM1 (sequestosome 1)
- CHMP5 (charged multivesicular body protein 5)

Gene set: amphisome
An autophagic vacuole formed upon fusion between autophagosomes and endosomes. (Gene Ontology, GO_0044753)
Link: http://amigo.geneontology.org/amigo/term/GO:0044753
